Organism: Bos taurus
Source: Gene Ontology annotations
Aspect: biological process
Evidence codes: ISS sequence or structural similarity

Genes annotated directly (1):
- PKP3 (plakophilin 3): involved in, ISS

Further genes annotated to more specific terms (45):
- APOA1 (apolipoprotein A1)
- APOA2 (apolipoprotein A2)
- BCL6 (BCL6 transcription repressor)
- CALHM6 (calcium homeostasis modulator family member 6)
- CD226 (CD226 molecule)
- CD74 (CD74 molecule)
- CD81 (CD81 molecule)
- CLEC7A (C-type lectin domain containing 7A)
- CLNK (cytokine dependent hematopoietic cell linker)
- DDX21 (DExD-box helicase 21)
- DENND1B (DENN domain containing 1B)
- DHX36 (DEAH-box helicase 36)
- F2RL1 (F2R like trypsin receptor 1)
- FOXP3 (forkhead box P3)
- FZD5 (frizzled class receptor 5)
- G3X886
- IL10 (interleukin 10)
- IL18 (interleukin 18)
- IL18R1 (interleukin 18 receptor 1)
- IL1B (interleukin 1 beta)
- IL4 (interleukin 4)
- INAVA (innate immunity activator)
- IRAK3 (interleukin 1 receptor associated kinase 3)
- IRF5 (interferon regulatory factor 5)
- KIT (KIT proto-oncogene, receptor tyrosine kinase)
- LACC1 (laccase domain containing 1)
- LAPTM5 (lysosomal protein transmembrane 5)
- NLRP3 (NLR family pyrin domain containing 3)
- NOD2 (nucleotide binding oligomerization domain containing 2)
- NR4A3 (nuclear receptor subfamily 4 group A member 3)
- PLCG2 (phospholipase C gamma 2)
- RSAD2 (radical S-adenosyl methionine domain containing 2)
- SEMA7A (semaphorin 7A)
- SIRT1 (sirtuin 1)
- SMAD7 (SMAD family member 7)
- SPHK2 (sphingosine kinase 2)
- TBX21 (T-box transcription factor 21)
- TGFB1 (transforming growth factor beta 1)
- TGFB2 (transforming growth factor beta 2)
- TICAM1 (TIR domain containing adaptor molecule 1)
- TRAF2 (TNF receptor associated factor 2)
- TRAF6 (TNF receptor associated factor 6)
- TRIM6 (tripartite motif containing 6)
- TRPM4 (transient receptor potential cation channel subfamily M member 4)
- WNT5A (Wnt family member 5A)

GO term: regulation of cytokine production involved in immune response
Any process that modulates the frequency, rate, or extent of cytokine production that contributes to an immune response.
Identifier: GO:0002718
Parent terms: is a regulation of cytokine production; is a regulation of production of molecular mediator of immune response
Regulates: regulates cytokine production involved in immune response
Child terms with annotated genes: negative regulation of cytokine production involved in immune response (10); positive regulation of cytokine production involved in immune response (34); regulation of T cell cytokine production (16); regulation of natural killer cell cytokine production (3); regulation of dendritic cell cytokine production (5); regulation of macrophage cytokine production (8); regulation of mast cell cytokine production (3)
